miR-193-3p (seed ACUGGCC)
Homo sapiens, TargetScanHuman 8.0

Members: hsa-miR-193a-3p AACUGGCCUACAAAGUCCCAGU; hsa-miR-193b-3p AACUGGCCCUCAAAGUCCCGCU

Method: default predictions from seed matches in 3' UTRs; a lower score predicts stronger repression

Cumulative weighted context++ score -0.4 or lower (71):
ABCB8 AL590483.1 AL626787.1 ALKBH5 ANAPC15 ANKRD13A AP2M1 ARHGEF12 ARHGEF15 ATOH8 CALM1 CBX7 CCND1 CLSTN1 CNBP CNOT6 CTDSPL2 DCAF7 DOK6 E2F6 EN2 ERBB4 FHDC1 FLI1 GNAO1
GRB7 HELZ HOXD13 IL17RD ING1 ING5 KCNE1 KCNJ2 KLF7 KRAS LRATD1 MCL1 MMP19 MSANTD2 MYCN NOVA1 NSF NT5DC3 OSMR PAK3 PAK4 PLAG1 PLAU POLR2J2 PPP2R5C
PSEN1 RPS21 RUNX1T1 SLC10A6 SLC15A1 SLC16A6 SLC23A2 SLC39A5 SMIM14 SON SOS2 SRSF2 ST6GALNAC5 STMN1 STX16 TCF4 UBP1 WDR82 ZBTB5 ZNF385B ZNF618

Score from -0.4 to -0.2 (126):
AAK1 ABI2 AC010336.1 ADAMTSL3 ADCY9 AJUBA ANKFY1 ARHGAP19 ARMC1 ATP5PB ATXN1 BAK1 BAZ2A BCL2L2 C18orf32 CALB1 CAPRIN1 CD34 CDC50A CLOCK CTIF CXXC4 DAAM2 DBN1 DENND5B
DNAJB9 DNAJC13 DNAJC16 DYNLL2 EBAG9 ERBIN ETS1 ETV1 FAIM2 FAM131B FAM168B FAT4 FOCAD GDF11 GDPD5 GLIPR2 GPR146 GPR27 GREM1 GSG1L GSR GXYLT1 HEG1 HYI IGFBP5
IGSF3 INO80 INO80D IRF2BPL JMY KDM5C KIAA0825 KIT KLHL2 KMT2E LAMC1 LAMC2 LAMP2 LRP4 LRRC8A LUC7L3 MAP3K3 MAPK10 MED14 MMP16 MOCS2 MRPL43 MYLK NAV3 NRIP1
NT5E PCDH1 PET117 PLXNC1 PPARGC1A PPIF PPTC7 PRR14L PTBP1 PTEN RAD51L3-RFFL RFFL RGL1 RGS9BP RNF222 RSF1 SACK1F SCYL3 SELENON SF3B1 SIAH1 SKAP2 SLC30A9 SLF2 SNX27
SORCS1 SOX5 SP8 SPECC1L SPOPL SRSF6 ST6GALNAC3 SYT1 TANC2 TAOK1 TBL1XR1 TBX20 TCEA2 TESK2 TGFB2 TGFBR3 TMEM260 TNFRSF21 TP53RK TPM2 XXbac-BPG32J3.20 YWHAZ ZC3H11A ZFYVE26 ZNF248
ZNF608

Score weaker than -0.2, or not scored (89):
DNAJB1, FAF1, ARNT, CSRNP1, ENTPD1, LOXL4, ANK3, UBD, RORA, CCAR1, N4BP3, DDR1, B4GALNT3, SRSF7, GSE1, KIAA1549L, CTB-54O9.9, CLCN5, CDK17, DIO2, SLC35D1, BRPF1, EED, CSRNP3, DYRK1A,
NOP9, PTPRF, TRIB2, JADE2, NEDD4L, KLHL15, SKP1, RBM8A, SNX22, PDE10A, FLRT3, BEST1, NPAS4, GMFB, IKZF3, FUBP1, TOGARAM2, TSPAN31, CNNM2, FARP1, ABHD17A, ACAP3, ETV6, FOXN2, PLEKHA7,
KHNYN, DUSP7, ZNF207, CD47, LGR4, NUFIP2, CADM1, TSLIG2, LINC01600, TSC1, CELSR2, SYN1, TP53INP1, DST, IDE, RBMS1, SEC31B, SNRPD3, SLC31A1, BICD2, RFX3, KMT2A, CREBRF, MRPL3, DYRK2,
CECR2, MBNL3, PSD4, HNRNPUL2, LPAR3, HIC2, C6orf132, ARHGAP39, ZHX3, C1GALT1, BRWD3, GABRQ, PITX2, MSI2
